Porphyromonas gingivalis W83: curated Gene Ontology annotations
Source: UniProt-GOA
Evidence codes: EXP inferred from experiment; IDA direct assay; IPI physical interaction; ISS sequence or structural similarity; NAS non-traceable author statement; TAS traceable author statement

proteolysis (biological process, GO:0006508)
- rgpB (Gingipain R2): involved in, IDA PMID:9705298

response to oxidative stress (biological process, GO:0006979)
- rbr (Rubrerythrin): involved in, NAS PMID:11972784

2-amino-4-hydroxy-6-hydroxymethyldihydropteridine diphosphokinase activity (molecular function, GO:0003848)
- folK (2-amino-4-hydroxy-6-hydroxymethyldihydropteridine pyrophosphokinase): enables, ISS

UDP-2,3-diacylglucosamine hydrolase activity (molecular function, GO:0008758)
- PG_1778 (UDP-2,3-diacylglucosamine hydrolase): enables, ISS

calcium ion binding (molecular function, GO:0005509)
- rgpB: enables, IDA PMID:23558682

calcium-dependent cysteine-type endopeptidase activity (molecular function, GO:0004198)
- rgpB: enables, IDA PMID:9705298

homocysteine desulfhydrase activity (molecular function, GO:0047982)
- mgl (L-methionine gamma-lyase): enables, ISS

iron ion binding (molecular function, GO:0005506)
- rbr: enables, ISS

methionine gamma-lyase activity (molecular function, GO:0018826)
- mgl: enables, EXP PMID:11083813

polysaccharide binding (molecular function, GO:0030247)
- PG_0695 (Outer membrane protein 41): enables, TAS PMID:11532011
- PG_0694 (Outer membrane protein 40): enables, TAS PMID:11532011

porin activity (molecular function, GO:0015288)
- PG_0695: enables, TAS PMID:11532011
- PG_0694: enables, TAS PMID:11532011

protein binding (molecular function, GO:0005515)
- rgpB: enables, IPI with UniProtKB:P15516 PMID:23499434

cell outer membrane (cellular component, GO:0009279)
- mfA4 (Minor fimbrium tip subunit MfA4): located in, ISS
- fimB (Major fimbrium anchoring subunit FimB): located in, ISS
- fimA (Major fimbrium subunit FimA type-4): located in, ISS

cytoplasm (cellular component, GO:0005737)
- PG_1778: located in, ISS

extracellular region (cellular component, GO:0005576)
- rgpB: located in, IDA PMID:9705298

outer membrane (cellular component, GO:0019867)
- PG_0695: located in, IDA PMID:11532011
- PG_0694: located in, IDA PMID:11532011

pilus (cellular component, GO:0009289)
- mfA4: located in, ISS
- fimA: located in, EXP PMID:27062925; located in, ISS

plasma membrane (cellular component, GO:0005886)
- PG_1778: located in, ISS
